Organism: Homo sapiens
Source: Enrichr library Rummagene transcription factors
Set type: gene sets mined from supplementary tables of open-access papers
Resource: https://rummagene.com/

Genes (25):
LMNB1, ECT2, FEN1, H2AZ1, CKS2, FOXM1, ESPL1, H2AX, DHFR2, KIF14, HELLS, KIF22, RBL1, NUP107, ITGB3BP, RAD51, KIF20A, MNS1, RAD54L, MCM2, NET1, KIF11, GMNN, DHFR, GTSE1

Set: PMC3874167-supp Gkt849 Supplement Table S2.xls-HPV E7 DREAM-Unnamed 1 KCNIP3
Study: PMC3874167
